resistance to chemicals: increased (venturicidin)
Saccharomyces cerevisiae S288C, Saccharomyces Genome Database phenotype annotations

Parent terms: is a resistance to chemicals: increased

Genes whose perturbation gives this phenotype (2):
- OLI1 (F0 ATP synthase subunit c): reduction of function, classical genetics PMID:2932333; reduction of function, classical genetics PMID:2661266
- PDR1 (drug-responsive transcription factor PDR1): gain of function, classical genetics PMID:3316228
